Fostamatinib
Homo sapiens, DSigDB

Evidence: kinase inhibitor profiling, MRC panel

Targets (14):
- BTK (Bruton tyrosine kinase): 15.0% of control activity at 10.00uM
- DDR2 (discoidin domain receptor tyrosine kinase 2): 14.0% of control activity at 10.00uM
- EPHA2 (EPH receptor A2): 9.0% of control activity at 10.00uM
- EPHA4 (EPH receptor A4): 10.0% of control activity at 1.00uM
- EPHB1 (EPH receptor B1): 10.0% of control activity at 1.00uM; 3.0% of control activity at 10.00uM
- EPHB2 (EPH receptor B2): 6.0% of control activity at 10.00uM
- IGF1R (insulin like growth factor 1 receptor): 7.0% of control activity at 10.00uM
- INSR (insulin receptor): 11.0% of control activity at 10.00uM
- JAK2 (Janus kinase 2): 3.0% of control activity at 1.00uM; -5.0% of control activity at 10.00uM
- LCK (LCK proto-oncogene, Src family tyrosine kinase): 8.0% of control activity at 10.00uM
- MAP3K11 (mitogen-activated protein kinase kinase kinase 11): 4.0% of control activity at 10.00uM
- MAP3K9 (mitogen-activated protein kinase kinase kinase 9): 6.0% of control activity at 1.00uM; 4.0% of control activity at 10.00uM
- PAK4 (p21 (RAC1) activated kinase 4): 6.0% of control activity at 10.00uM
- ZAP70 (zeta chain of T cell receptor associated protein kinase 70): 7.0% of control activity at 10.00uM
